gonadotropin hormone-releasing hormone activity
Bos taurus, Gene Ontology annotations

The action characteristic of gonadotropin hormone-releasing hormone (GnRH), any of a family of decapeptide amide hormones that are released by the hypothalamus in response to neural and/or chemical stimuli. In at least mammals, upon receptor binding, GnRH causes the release of follicle-stimulating hormone (FSH) and luteinizing hormone (LH) by the anterior pituitary.

Identifier: GO:0005183
Synonyms: GnRH activity; gonadotrophin hormone-releasing hormone activity; LH/FSH-RF; LHRH activity; luteinizing hormone-releasing factor activity; luteinizing hormone-releasing hormone activity
Parent terms: is a hormone activity
Aspect: molecular function
Evidence codes: IEA electronic annotation

Genes annotated directly (1):
- GNRH1 (gonadotropin releasing hormone 1): enables, IEA
